# glutamine family amino acid biosynthetic process

Organism: Homo sapiens
Source: Harmonizome dataset GO Biological Process Annotations
Set type: biological process
Association: gene-biological process associations from curated gene annotations
Measurement: association by literature curation

The chemical reactions and pathways resulting in the formation of amino acids of the glutamine family, comprising arginine, glutamate, glutamine and proline. (Gene Ontology, GO_0009084)

Genes (19):
- ALDH4A1 (aldehyde dehydrogenase 4 family member A1)
- PYCR1 (pyrroline-5-carboxylate reductase 1)
- ASS1 (argininosuccinate synthase 1)
- CPS1 (carbamoyl-phosphate synthase 1)
- GLUL (glutamate-ammonia ligase)
- GLS (glutaminase)
- ALDH18A1 (aldehyde dehydrogenase 18 family member A1)
- NAGS (N-acetylglutamate synthase)
- OAT (ornithine aminotransferase)
- GLUD1 (glutamate dehydrogenase 1)
- GLUD2 (glutamate dehydrogenase 2)
- LGSN (lengsin, lens protein with glutamine synthetase domain)
- OTC (ornithine transcarbamylase)
- PYCR3 (pyrroline-5-carboxylate reductase 3)
- SLC1A3 (solute carrier family 1 member 3)
- NOXRED1 (NADP dependent oxidoreductase domain containing 1)
- ASL (argininosuccinate lyase)
- CAD (carbamoyl-phosphate synthetase 2, aspartate transcarbamylase, and dihydroorotase)
- PYCR2 (pyrroline-5-carboxylate reductase 2)

Link: http://amigo.geneontology.org/amigo/term/GO:0009084
